Regulator: POLR3F (RNA polymerase III subunit F)
Species: Homo sapiens
Database: RegNetwork

Targets (9):
WDR89, KAT5, BDP1, BRF1, LRIF1, ERG28, PRP4K, GTF3C4, STC2
